# anterior lateral line neuromast

Organism: Danio rerio
Source: ZFIN single-gene phenotypes, by affected structure or process
Aspect: zebrafish anatomy

Neuromast that is part of the anterior lateral line. (Also see Anatomical Atlas entry for lateral line by T. Whitfield.)

Genes whose perturbation gives this phenotype (14):
- abhd12 (abhydrolase domain containing 12, lysophospholipase): (decreased amount) s356tTg + MO3-abhd12 ZDB-PUB-161129-6
- adarb1a (adenosine deaminase RNA specific B1a): (decreased amount) WT + MO1-adarb1a + MO4-tp53 ZDB-PUB-140514-8; (decreased amount) WT + MO1-adarb1a ZDB-PUB-140514-8
- anos1a (anosmin 1a): (decreased amount) WT + MO2-anos1a ZDB-PUB-080701-1
- atp6v1f (ATPase H+ transporting V1 subunit F): (has fewer parts of type anterior lateral line neuromast kinocilium) atp6v1f<hi1988Tg/hi1988Tg> ZDB-PUB-210729-5; (malformed) atp6v1f<hi1988Tg/hi1988Tg> ZDB-PUB-210729-5; (decreased area) atp6v1f<hi1988Tg/hi1988Tg> ZDB-PUB-210729-5; 2 more
- atp6v1h (ATPase H+ transporting V1 subunit H): (has fewer parts of type neuromast hair cell) atp6v1h<hi923Tg/hi923Tg> ZDB-PUB-210729-5; (has fewer parts of type anterior lateral line neuromast kinocilium) atp6v1h<hi923Tg/hi923Tg> ZDB-PUB-210729-5; (decreased area) atp6v1h<hi923Tg/hi923Tg> ZDB-PUB-210729-5; 1 more
- cav1 (caveolin 1): (decreased amount) WT + MO3-cav1 ZDB-PUB-070625-10
- clrn1 (clarin 1): (decreased amount) AB + MO1-clrn1 + MO2-clrn1 + MO3-clrn1 ZDB-PUB-141105-6
- edn1 (endothelin 1): (increased amount) WT + MO1-edn1 ZDB-PUB-100223-53; (mislocalised) WT + MO1-edn1 ZDB-PUB-100223-53
- gria2a (glutamate ionotropic receptor AMPA type subunit 2a): (decreased amount) WT + MO1-gria2a + MO4-tp53 ZDB-PUB-140514-8; (decreased amount) WT + MO1-gria2a ZDB-PUB-140514-8
- ngfrb (nerve growth factor receptor b): (decreased amount) WT + MO1-ngfrb ZDB-PUB-140321-56
- rer1 (retention in endoplasmic reticulum sorting receptor 1): (cilium decreased length) AB + MO2-rer1 ZDB-PUB-130403-6
- rgs18 (regulator of G protein signaling 18): (decreased amount) AB + MO1-rgs18 ZDB-PUB-120207-16
- tnfrsf19 (tumor necrosis factor receptor superfamily, member 19): (decreased amount) WT + MO3-tnfrsf19 ZDB-PUB-140321-56
- trmu (tRNA 5-methylaminomethyl-2-thiouridylate methyltransferase): (neuromast hair cell decreased amount) trmu<zf3047/zf3047> ZDB-PUB-180824-10

Identifier: ZFA:0001472
Synonyms: neuromast anterior
Parent terms: is a neuromast; part of anterior lateral line
